Organism: Homo sapiens
Source: Harmonizome
protein subcellular localization evidence scores by manual literature curation

oxoglutarate dehydrogenase complex: OGDH, DLST
  A complex of multiple copies of three enzymatic components: oxoglutarate dehydrogenase (lipoamide) ; EC:1.2.4.2 (E1), dihydrolipoamide S-succinyltransferase ; EC:2.3.1.61 (E2) and dihydrolipoamide dehydrogenase ; EC:1.8.1.4 (E3); catalyzes the overall conversion of 2-oxoglutarate to succinyl-CoA and carbon dioxide (CO2). (Gene Ontology, GO_0045252)
protein c inhibitor-plat complex: SERPINA5
  A heterodimeric protein complex that contains protein C inhibitor (SERPINA5) and tissue-type plasminogen activator (PLAT); formation of the complex inhibits the serine protease activity of tissue-type plasminogen activator. (Gene Ontology, GO_0036026)
eukaryotic 80s initiation complex: RPL38
  A protein complex composed of the large and small ribosomal subunits, methionyl-initiatior tRNA, and the capped mRNA. The initiator tRNA is positioned at the ribosomal P site at the AUG codon corresponding to the beginning of the coding region. (Gene Ontology, GO_0033291)
alpha9-beta1 integrin-adam8 complex: ADAM8
  A protein complex that consists of an alpha9-beta1 integrin complex bound to the transmembrane metallopeptidase ADAM8. (Gene Ontology, GO_0071133)
other organism membrane: PI4K2A
  A membrane of a secondary organism with which the first organism is interacting. (Gene Ontology, GO_0044279)
spanning component of membrane: BMPR2
  The component of a membrane consisting of gene products and protein complexes that have some part that spans both leaflets of the membrane. (Gene Ontology, GO_0089717)
cytoplasmic side of mitochondrial outer membrane: LRRK2
  The external (cytoplasmic) face of the mitochondrial outer membrane. (Gene Ontology, GO_0032473)
inner mucus layer: MUC2
  The inner of two mucus layers secreted by epithelial cells in the colon; the inner mucus layer is firmly attached to the epithelium, is densely packed with a compact stratified appearance and is devoid of bacteria. (Gene Ontology, GO_0070702)
integral component of external side of plasma membrane: CEACAM5
  The component of the plasma membrane consisting of the gene products that penetrate only the external side of the membrane. (Gene Ontology, GO_0071575)
dense core granule membrane: ADAM8
  The lipid bilayer surrounding a dense core granule. (Gene Ontology, GO_0032127)
integrin alpha8-beta1 complex: ITGA8, ITGB1, NPNT
  An integrin complex that comprises one alpha8 subunit and one beta1 subunit. (Gene Ontology, GO_0034678)
mitochondrial intermembrane space protein transporter complex: TIMM10B, TIMM8B, TIMM9, TIMM13, TIMM10
  Soluble complex of the mitochondrial intermembrane space composed of various combinations of small Tim proteins; acts as a protein transporter to guide proteins to the Tim22 complex for insertion into the mitochondrial inner membrane. (Gene Ontology, GO_0042719)
transcription factor tfiiib complex: BRF1
  A transcription factor complex that is involved in regulating transcription from RNA polymerase III (Pol III) promoters. TFIIIB contains the TATA-binding protein (TBP) and two Pol III-specific proteins, B'' and BRF. (Gene Ontology, GO_0000126)
meiotic spindle: SIRT2, AURKA
  A spindle that forms as part of meiosis. Several proteins, such as budding yeast Spo21p, fission yeast Spo2 and Spo13, and C. elegans mei-1, localize specifically to the meiotic spindle and are absent from the mitotic spindle. (Gene Ontology, GO_0072687)
phosphatidylinositol 3-kinase complex, class iii: VAC14
  A phosphatidylinositol 3-kinase complex that contains a catalytic class III phosphoinositide 3-kinase (PI3K) subunit bound to a regulatory (adaptor) subunit. Additional adaptor proteins may be present. Class III PI3Ks have a substrate specificity restricted to phosphatidylinositol (PI). (Gene Ontology, GO_0035032)
hexameric igm immunoglobulin complex: IGHM
  A circulating form of IgM consisting of a hexamer of IgM core units with a single J chain polypeptide. (Gene Ontology, GO_0071757)
bcl3-bcl10 complex: BCL3
  A protein complex containing Bcl3 and Bcl10, which forms when Akt1 is activated by TNF-alpha to phosphorylate Bcl10; the Bcl3-Bcl10 complex is translocated to the nucleus. (Gene Ontology, GO_0032996)
laminin-2 complex: LAMB1, LAMC2
  A laminin complex composed of alpha2, beta1 and gamma1 polypeptide chains. (Gene Ontology, GO_0005607)
katanin complex: KATNB1
  A complex possessing an activity that couples ATP hydrolysis to the severing of microtubules; usually a heterodimer comprising a catalytic subunit (often 60kDa) and a regulatory subunit (often 80 kDa). (Gene Ontology, GO_0008352)
mutsalpha complex: MSH2, MSH6
  A heterodimer involved in the recognition and repair of base-base and small insertion/deletion mismatches. In human the complex consists of two subunits, MSH2 and MSH6. (Gene Ontology, GO_0032301)
terminal cisterna lumen: CASQ1
  The region between the inner and outer lipid bilayers of the terminal cisterna envelope. This space is enriched in calsequestrin. (Gene Ontology, GO_0014804)
chromaffin granule lumen: DBH
  The volume enclosed by the membrane of a chromaffin granule. (Gene Ontology, GO_0034466)
cell outer membrane: CRIPTO, ITGA2, DAG1, P2RX1, SLC11A1, SGMS2
  A lipid bilayer that forms the outermost membrane of the cell envelope; enriched in polysaccharide and protein; the outer leaflet of the membrane contains specific lipopolysaccharide structures. (Gene Ontology, GO_0009279)
host intracellular part: AQP1, BICD1, TMEM229A
  Any constituent part of the living contents of a host cell; the matter contained within (but not including) the plasma membrane, usually taken to exclude large vacuoles and masses of secretory or ingested material. In eukaryotes it includes the nucleus and cytoplasm. The host is defined as the larger of the organisms involved in a symbiotic interaction. (Gene Ontology, GO_0033646)
dna replication factor a complex: RPA4, RPA1, RPA3, RPA2, PURB, PURA
  A conserved heterotrimeric complex that binds nonspecifically to single-stranded DNA and is required for multiple processes in eukaryotic DNA metabolism, including DNA replication, DNA repair, and recombination. In all eukaryotic organisms examined the complex is composed of subunits of approximately 70, 30, and 14 kDa. (Gene Ontology, GO_0005662)
calcineurin complex: PPP3CA, PPP3CB, PPP3R1, ITPR1
  A heterodimeric calcium ion and calmodulin dependent protein phosphatase composed of catalytic and regulatory subunits; the regulatory subunit is very similar in sequence to calmodulin. (Gene Ontology, GO_0005955)
other organism cell membrane: PI4K2A
  The cell membrane of a secondary organism with which the first organism is interacting. (Gene Ontology, GO_0044218)
discoidal high-density lipoprotein particle: APOM
  A newly formed high-density lipoprotein particle; consists of a phospholipid bilayer surrounded by two or more APOA1 molecules. The discoidal HDL particle is formed when lipid-free or lipid-poor APOA1 acquires phospholipids and unesterified cholesterol from either cell membranes or triglyceride-rich lipoproteins (undergoing lipolysis by lipoprotein lipase). (Gene Ontology, GO_0034365)
endoplasmic reticulum chaperone complex: DNAJC10, HSPA5
  A protein complex that is located in the endoplasmic reticulum and is composed of chaperone proteins, including BiP, GRP94; CaBP1, protein disulfide isomerase (PDI), ERdj3, cyclophilin B, ERp72, GRP170, UDP-glucosyltransferase, and SDF2-L1. (Gene Ontology, GO_0034663)
collagen type viii trimer: COL8A1
  A collagen heterotrimer containing type VIII alpha chains; [alpha1(VIII)2]alpha2(VIII) and alpha1(VIII)[alpha2(VIII)]2 trimers have been observed; type VIII collagen triple helices associate to form regular hexagonal nets. (Gene Ontology, GO_0005591)

Collection: COMPARTMENTS Curated Protein Localization Evidence Scores
